# polyadenylation-dependent RNA catabolic process

Organism: Saccharomyces cerevisiae S288C
Source: Gene Ontology annotations
Aspect: biological process
Evidence codes: IDA direct assay; IEA electronic annotation

The chemical reactions and pathways resulting in the breakdown of an RNA molecule, initiated by the enzymatic addition of a sequence of adenylyl residues (polyadenylation) at the 3'-end of the target RNA.

Genes annotated directly (3):
- AIR1 (TRAMP complex RNA-binding subunit): involved in, IEA
- AIR2 (TRAMP complex RNA-binding subunit): involved in, IEA
- NGL3 (3'-5' poly(A) RNA exonuclease): involved in, IDA PMID:21965533

Further genes annotated to more specific terms (2):
- PAP2 (non-canonical poly(A) polymerase PAP2)
- TRF5 (non-canonical poly(A) polymerase TRF5)

Identifier: GO:0043633
Parent terms: is a RNA catabolic process; is a modification-dependent macromolecule catabolic process
Child terms with annotated genes: polyadenylation-dependent ncRNA catabolic process (2)
